postsynapse to nucleus signaling pathway (GO:0099527)
Homo sapiens, miEAA, GO Annotations indirect mature

microRNAs (101):
- hsa-miR-8067
- hsa-miR-6883-3p
- hsa-miR-3662
- hsa-miR-4534
- hsa-miR-6850-3p
- hsa-miR-6859-5p
- hsa-miR-548ad-5p
- hsa-miR-6508-5p
- hsa-miR-4797-5p
- hsa-miR-4436a
- hsa-miR-599
- hsa-miR-30e-5p
- hsa-miR-5000-3p
- hsa-miR-6077
- hsa-miR-877-5p
- hsa-miR-3916
- hsa-miR-548y
- hsa-miR-7-5p
- hsa-miR-3162-3p
- hsa-miR-7151-3p
- hsa-miR-186-5p
- hsa-miR-34a-5p
- hsa-miR-3160-3p
- hsa-miR-548ap-5p
- hsa-miR-548c-5p
- hsa-miR-383-3p
- hsa-miR-802
- hsa-miR-5591-5p
- hsa-miR-548ab
- hsa-miR-497-5p
- hsa-miR-4662a-5p
- hsa-miR-6720-5p
- hsa-miR-548au-5p
- hsa-miR-8082
- hsa-miR-330-3p
- hsa-miR-6512-3p
- hsa-miR-920
- hsa-miR-548o-5p
- hsa-miR-124-3p
- hsa-miR-6770-5p
- hsa-miR-6726-5p
- hsa-miR-424-5p
- hsa-miR-548ae-5p
- hsa-miR-6849-3p
- hsa-miR-181c-5p
- hsa-miR-548as-5p
- hsa-miR-320a-3p
- hsa-miR-6501-3p
- hsa-miR-1236-3p
- hsa-miR-30a-5p
- hsa-miR-548ar-5p
- hsa-miR-7515
- hsa-miR-591
- hsa-miR-6807-5p
- hsa-miR-1303
- hsa-miR-16-5p
- hsa-miR-548i
- hsa-miR-15a-5p
- hsa-miR-132-3p
- hsa-miR-6866-5p
- hsa-miR-365a-3p
- hsa-miR-6838-5p
- hsa-miR-3134
- hsa-miR-103a-3p
- hsa-miR-6504-3p
- hsa-miR-642b-5p
- hsa-miR-3125
- hsa-miR-195-5p
- hsa-miR-15b-5p
- hsa-miR-212-3p
- hsa-miR-548ak
- hsa-miR-324-5p
- hsa-miR-548aq-5p
- hsa-miR-219a-1-3p
- hsa-miR-3919
- hsa-miR-548bb-5p
- hsa-miR-4438
- hsa-miR-548a-5p
- hsa-miR-548j-5p
- hsa-miR-365b-3p
- hsa-miR-548ay-5p
- hsa-miR-548d-5p
- hsa-miR-548w
- hsa-miR-548h-5p
- hsa-miR-6871-5p
- hsa-miR-181a-5p
- hsa-miR-96-5p
- hsa-miR-559
- hsa-miR-1261
- hsa-miR-4300
- hsa-miR-6771-3p
- hsa-miR-181d-5p
- hsa-miR-548b-5p
- hsa-miR-181b-5p
- hsa-miR-548n
- hsa-miR-3154
- hsa-miR-3065-3p
- hsa-miR-373-3p
- hsa-miR-548am-5p
- hsa-miR-3161
- hsa-miR-194-5p
